# del

Organism: Homo sapiens
Source: Harmonizome dataset GeneRIF Biological Term Annotations
Set type: biological term
Association: gene-biological term associations from literature-supported statements describing functions of genes
Measurement: association by literature curation

Genes (58):
- IDS (iduronate 2-sulfatase)
- GJB6 (gap junction protein beta 6)
- PRKN (parkin RBR E3 ubiquitin protein ligase)
- FGG (fibrinogen gamma chain)
- RTN4 (reticulon 4)
- CAV1 (caveolin 1)
- XRCC4 (X-ray repair cross complementing 4)
- TOR1A (torsin family 1 member A)
- ADRA2A (adrenoceptor alpha 2A)
- LIPA (lipase A, lysosomal acid type)
- RAG2 (recombination activating 2)
- MC4R (melanocortin 4 receptor)
- PLP1 (proteolipid protein 1)
- GJB2 (gap junction protein beta 2)
- PDGFRA (platelet derived growth factor receptor alpha)
- UGT2B17 (UDP glucuronosyltransferase family 2 member B17)
- DRD4 (dopamine receptor D4)
- KCNN3 (potassium calcium-activated channel subfamily N member 3)
- TLR4 (toll like receptor 4)
- NOTCH1 (notch receptor 1)
- TLR2 (toll like receptor 2)
- TLR9 (toll like receptor 9)
- BRCA1 (BRCA1 DNA repair associated)
- CASP8 (caspase 8)
- GSTP1 (glutathione S-transferase pi 1)
- BRCA2 (BRCA2 DNA repair associated)
- DLX3 (distal-less homeobox 3)
- NOS3 (nitric oxide synthase 3)
- TP53 (tumor protein p53)
- HBG2 (hemoglobin subunit gamma 2)
- RAG1 (recombination activating 1)
- RS1 (retinoschisin 1)
- NF1 (neurofibromin 1)
- FRMD7 (FERM domain containing 7)
- COL9A3 (collagen type IX alpha 3 chain)
- KRT6A (keratin 6A)
- CASP10 (caspase 10)
- CDK2AP1 (cyclin dependent kinase 2 associated protein 1)
- SFTPB (surfactant protein B)
- RBP4 (retinol binding protein 4)
- MMACHC (metabolism of cobalamin associated C)
- PDE4D (phosphodiesterase 4D)
- CP (ceruloplasmin)
- FGA (fibrinogen alpha chain)
- DRD2 (dopamine receptor D2)
- SLC6A8 (solute carrier family 6 member 8)
- EIF6 (eukaryotic translation initiation factor 6)
- SLC11A1 (solute carrier family 11 member 1)
- CARD8 (caspase recruitment domain family member 8)
- F9 (coagulation factor IX)
- EGFR (epidermal growth factor receptor)
- PRSS1 (serine protease 1)
- HBG1 (hemoglobin subunit gamma 1)
- ALDOB (aldolase, fructose-bisphosphate B)
- EPB41 (erythrocyte membrane protein band 4.1)
- AGER (advanced glycosylation end-product specific receptor)
- GSTM1 (glutathione S-transferase mu 1)
- RHD (Rh blood group D antigen)
